Blood Vessels
Homo sapiens, Harmonizome dataset dbGAP Gene-Trait Associations

disease cluster belonging to disease group cardiovascular (Genetic Association Database)

Set type: trait
Association: gene-trait associations curated from genetic association studies
Measurement: genetic association by data aggregation from genome-wide association and other genetic association studies

Genes (9):
- NCAM1 (neural cell adhesion molecule 1)
- HUS1 (HUS1 checkpoint clamp component)
- DROSHA (drosha ribonuclease III)
- OSCP1 (organic solute carrier partner 1)
- BCR (BCR activator of RhoGEF and GTPase)
- RAB36 (RAB36, member RAS oncogene family)
- PPBP (pro-platelet basic protein)
- TRIO (trio Rho guanine nucleotide exchange factor)
- NAE1 (NEDD8 activating enzyme E1 subunit 1)
